Organism: Homo sapiens
Source: ChEA3, Enrichr query co-occurrence library
Content: the 300 genes that most often appear with the factor in gene lists submitted for enrichment analysis

Co-occurring genes (298):
NCOA3, FOS, EP300, CREBBP, PIK3R1, NCOA2, NR3C1, PDPK1, STAT3, SMARCA2, JUN, FOXO1, TRAF3, EGR1, PXDN, PKN1, CTDSP2, NCOR1, STAT1, FOXO3, TCF7L2, PRNP, PIGU, NFIB, IL6ST,
HIF1A, LRIG1, PTEN, NOTCH1, MAPK1, GSK3B, CHD6, IGF1R, NCOR2, DDR2, CHD9, ZMIZ1, SMAD3, NOTCH2, KAT2B, PRKCA, PRKCB, DST, HHAT, POLR1G, PRKCSH, KMT2C, UTRN, BCL6, RORA,
AHNAK, TNRC6B, SGK1, CPEB4, MYC, ATXN1, KAT6B, BMPR2, SORL1, ITPR1, NFIA, ZFHX3, NRIP1, AKT3, MEF2C, KLF4, BAZ2B, DPYSL2, JAK1, NFKB1, GNPDA1, WDFY3, ARID5B, ZBTB20, CREB1,
PBX1, CDKN1A, AURKB, PPP3CA, JARID2, MYCBP2, ARHGEF12, HIPK2, WNK1, EPHA4, ARID1B, HOOK2, BHLHE40, EGFR, CHD7, KIF1B, HIVEP2, NF1, DOCK9, EFNA2, MRTFA, CCND2, LPP, KMT2A, AKAP13,
SRCAP, JAK2, DUSP12, ABCA1, DLEC1, STAT5B, SYNE1, FYN, ANK2, RGS2, KLF6, HOOK1, TCF12, BTG1, RERE, KAT6A, ETS1, APC, ADD3, CLTC, FOSL2, NEDD4L, PRKCE, SPTBN1, LIFR,
TXNIP, MACF1, ARID1A, AFF4, MAP3K5, CDKN1B, APP, VEGFA, MAP1B, EPRS1, ANK3, NSD1, RAPGEF2, MED13L, CELF2, CTNNB1, MTSS1, ITM2C, IQGAP1, IRS2, ASH1L, HIPK1, RB1, BCL2, CHEK2,
ATP2B1, TET2, AUTS2, HSP90AA1, MAP4K4, NBEA, KIT, PPARG, ZEB1, RXRA, CCND1, FGFR1, TRIO, BPTF, ZEB2, ROBO1, RUNX1, NAV2, ESR1, EPAS1, FOXN3, KIDINS220, LCOR, MBNL1, ZFP36L1,
PTK2, CEBPB, RUNX1T1, TGFBR3, NFAT5, CD44, HDAC4, SMAD4, FOXP1, SMAD7, TIAM1, KLF9, PLPP3, LPAR1, FZD9, HIPK3, ID2, VCL, MAP3K1, NRP1, SP1, SOX4, SYNE2, DAPK1, FRYL,
JMJD1C, BIRC6, FGFR2, ASAP1, BTG2, PPARGC1A, KLHL24, SVIL, TBL1XR1, GLS2, BBX, CBL, MDM2, UBR5, HECA, MYO5A, CELSR1, FBXW7, IRF1, NFIL3, CDK6, ATP2A2, ITSN1, ARHGAP26, SORT1,
HSPA8, ROCK2, SETBP1, PTP4A3, TNS3, PSD3, TRPS1, SOS1, MED13, NIPBL, SATB1, FANCA, SERPINB8, FNDC3B, CUX1, TGFBR2, C1D, TANC2, SSBP2, LAMC1, TRIM2, HUWE1, DAAM1, ACTN1, ABLIM1,
ATP2B4, THBS1, TACC1, MYH9, CDK19, ZMYND11, BCL2L11, CYLD, DDIT4, HERC1, BACH2, PHACTR2, TSC22D1, DNMT3A, HOOK3, NCOA6, PDE4DIP, SMAD2, CFLAR, FRY, GNAQ, MTMR3, ERBIN, DICER1, SORBS1,
CADM1, NFE2L2, MEF2A, GRB10, CBLB, PLXNA2, CAMK2D, PIAS1, VDR, PARD3, REL, BRWD1, SMARCA4, NFKBIA, RREB1, RICTOR, SIPA1L1, PTPRJ, PIK3CA, CITED2, MEIS2, USP9X, FADS1

Transcription factor: NCOA1 (nuclear receptor coactivator 1)
